# blood vessel (part 1 of 2)

Organism: Mus musculus
Source: Alliance of Genome Resources curated wild-type expression
Aspect: anatomical structure
Further genes annotated only to more specific terms: 1122

Genes expressed here (955):
- Grin1 (glutamate receptor, ionotropic, NMDA1 (zeta 1)): (TS22, RNA in situ) PMID:17953485; (TS22, RNA in situ) PMID:14681479
- Npr2 (natriuretic peptide receptor 2): (TS22, RNA in situ) PMID:14681479
- Epb42: (TS12, RNA in situ) PMID:9427728; (TS17, RNA in situ) PMID:9427728; 3 more
- Tsc22d1: (TS22, RNA in situ) PMID:14681479
- Nes (nestin): (TS21, immunohistochemistry) PMID:9084133; (TS22, immunohistochemistry) PMID:34124060; 4 more
- App: (TS22, RNA in situ) PMID:14681479
- Csrp1: (TS22, RNA in situ) PMID:14681479
- Thra: (TS22, RNA in situ) PMID:14681479
- Akr1b1 (aldo-keto reductase family 1 member B): (TS22, RNA in situ) PMID:14681479
- Slc4a1: (TS22, RNA in situ) PMID:18554416
- Nedd9: (TS20, RNA in situ) PMID:18282814
- Tifa (TRAF-interacting protein with forkhead-associated domain): (TS22, RNA in situ) PMID:21862448
- Arid3b: (TS19, RNA in situ) PMID:25336743; (TS20, RNA in situ) PMID:25336743
- Tmsb4x: (TS13, RNA in situ) PMID:18973680
- Pnpo: (TS22, RNA in situ) PMID:14681479
- Aopep: (TS15, RNA in situ) PMID:17803194; (TS15, knock-in reporter) PMID:17803194; 1 more
- Pcdha: (TS22, RNA in situ) PMID:14681479
- Mpeg1: (TS22, RNA in situ) PMID:21862448
- Cdh2 (cadherin 2): (TS22, RNA in situ) PMID:14681479
- Tyrobp: (TS22, RNA in situ) PMID:21862448
- Crip2: (TS15, immunohistochemistry) PMID:21601656; (TS19, immunohistochemistry) PMID:21601656
- Qrfprl: (TS22, RNA in situ) PMID:14681479
- Foxj2: (TS22, RNA in situ) PMID:14681479
- Axl: (TS28, knock-in reporter)
- Ocln: (TS26, immunohistochemistry) PMID:12435353; (TS26, immunohistochemistry) PMID:12507281
- Lyve1: (TS20, immunohistochemistry) PMID:22753134; (TS17, immunohistochemistry) PMID:18570254; 4 more
- Gdi2: (TS22, RNA in situ) PMID:14681479
- Msn: (TS22, RNA in situ) PMID:21862448; (TS22, RNA in situ) PMID:34321999
- Mtmr1 (myotubularin related protein 1): (TS28, knock-in reporter)
- Mef2c: (TS22, RNA in situ) PMID:14681479; (TS17, RNA in situ) PMID:8026334
- Pla2g4e: (TS22, RNA in situ) PMID:14681479
- Shisa5: (TS22, RNA in situ) PMID:34321999
- Tbx2: (TS22, RNA in situ) PMID:18534921
- Epha4: (TS22, RNA in situ) PMID:14681479; (TS15, RNA in situ) PMID:11403717
- Tec: (TS14, RNA in situ) PMID:9419413
- Apoe: (TS22, RNA in situ) PMID:21362171; (TS24, RNA in situ) PMID:21862448
- Mir126a: (TS15, RNA in situ) PMID:16369549
- Prkaca: (TS22, RNA in situ) PMID:14681479
- Plagl1: (TS19, RNA in situ) PMID:14745959
- Nkain4: (TS22, RNA in situ) PMID:14681479
- Gata1: (TS22, RNA in situ) PMID:14681479
- Aplnr: (TS15, RNA in situ) PMID:17412318; (TS19, RNA in situ) PMID:17412318; 2 more
- Npepps: (TS22, RNA in situ) PMID:14681479
- Idh3a: (TS22, RNA in situ) PMID:14681479
- Cd34: (TS12, immunohistochemistry) PMID:11747076; (TS12, immunohistochemistry) PMID:7528578; 9 more
- Drd1: (TS22, RNA in situ) PMID:14681479
- Ecscr: (TS15, RNA in situ) PMID:19416853; (TS28, immunohistochemistry) PMID:19416853
- Rarb: (TS19, RNA in situ) PMID:10842077
- Rras2: (TS22, RNA in situ) PMID:21862448
- Gnao1: (TS22, RNA in situ) PMID:14681479
- Otulin: (TS17, immunohistochemistry) PMID:23708998; (TS15, RNA in situ) PMID:23708998; 1 more
- Arhgef12: (TS22, immunohistochemistry) PMID:14513355
- Ramp2: (TS22, RNA in situ) PMID:21862448
- Id3: (TS24, RNA in situ) PMID:21862448; (TS22, RNA in situ) PMID:21862448
- Ap2m1: (TS22, RNA in situ) PMID:14681479
- Sod2: (TS26, immunohistochemistry) PMID:21710439; (TS25, RNA in situ) PMID:21710439; 10 more
- Vwf: (TS15, RNA in situ) PMID:21148427; (TS28, immunohistochemistry) PMID:8201022; 6 more
- Casq2: (TS23, RNA in situ) PMID:31638440
- Dusp9: (TS22, RNA in situ) PMID:14681479
- Pcdh17: (TS22, RNA in situ) PMID:14681479
- Dkk2: (TS22, RNA in situ) PMID:14681479
- Gas1: (TS22, RNA in situ) PMID:14681479
- Lamc1: (TS22, RNA in situ) PMID:7882992; (TS22, RNA in situ) PMID:14681479; 2 more
- Postn: (TS17, RNA in situ) PMID:11335131; (TS15, RNA in situ) PMID:11335131
- Emilin1: (TS20, RNA in situ) PMID:12475644; (TS24, RNA in situ) PMID:12475644; 1 more
- Ndrg4: (TS20, RNA in situ) PMID:19243017
- Vdac2 (voltage-dependent anion channel 2): (TS22, RNA in situ) PMID:14681479
- Eogt: (TS22, RNA in situ) PMID:21862448
- Efnb2: (TS23, knock-in reporter) PMID:12971893
- Prkcz (protein kinase C, zeta): (TS22, RNA in situ) PMID:14681479
- Nos3 (nitric oxide synthase 3, endothelial cell): (TS19, RNA in situ) PMID:18556578; (TS22, RNA in situ) PMID:14681479; 3 more
- Sh3bgr: (TS22, RNA in situ) PMID:14681479
- Hba-a1: (TS22, RNA in situ) PMID:21862448; (TS22, RNA in situ) PMID:18554416
- Tmsb10: (TS20, RNA in situ) PMID:8925915
- Slc32a1: (TS22, RNA in situ) PMID:14681479
- Armh4: (TS13, RNA in situ) PMID:18246200; (TS15, RNA in situ) PMID:18246200
- Avp: (TS22, RNA in situ) PMID:14681479; (TS22, RNA in situ) PMID:17953485
- Sem1: (TS22, RNA in situ) PMID:14681479
- Pdk3: (TS22, RNA in situ) PMID:14681479
- Ca8: (TS22, RNA in situ) PMID:14681479
- Synm: (TS21, immunohistochemistry) PMID:15265691; (TS25, immunohistochemistry) PMID:15265691
- Alx3: (TS22, RNA in situ) PMID:14681479
- Sik1: (TS22, RNA in situ) PMID:14681479
- Pdgfra: (TS23, immunohistochemistry) PMID:7649812; (TS22, immunohistochemistry) PMID:7649812
- Rgs5: (TS28, knock-in reporter); (TS20, RNA in situ) PMID:12598306; 1 more
- Gpx3: (TS22, RNA in situ) PMID:21948268; (TS21, immunohistochemistry) PMID:21948268; 10 more
- Map3k14: (TS22, RNA in situ) PMID:14681479
- Acadm: (TS22, RNA in situ) PMID:14681479
- Spdef: (TS22, RNA in situ) PMID:14681479
- Dars1: (TS22, RNA in situ) PMID:14681479
- Gucy1b1: (TS22, RNA in situ) PMID:14681479
- Stk25: (TS22, RNA in situ) PMID:14681479
- Fkbp3: (TS22, RNA in situ) PMID:14681479
- Me1: (TS22, RNA in situ) PMID:14681479
- Aqp1: (TS22, RNA in situ) PMID:18554416
- Ide: (TS22, RNA in situ) PMID:14681479
- Ctss: (TS22, RNA in situ) PMID:21862448
- Nlgn1: (TS23, immunohistochemistry) PMID:19926856; (TS28, immunohistochemistry) PMID:19926856
- Ca10: (TS22, RNA in situ) PMID:14681479
- Ctsf: (TS22, RNA in situ) PMID:18554416
- Tspan32: (TS21, RNA in situ) PMID:10950922
- Ifit1: (TS22, RNA in situ) PMID:14681479
- Ptprd: (TS22, RNA in situ) PMID:14681479
- Ces2g: (TS22, RNA in situ) PMID:14681479
- Tcf4: (TS22, RNA in situ) PMID:14681479
- Pkd1: (TS22, immunohistochemistry) PMID:10677526; (TS22, knock-in reporter) PMID:11593033
- Stmn4: (TS22, RNA in situ) PMID:14681479
- Mif: (TS22, RNA in situ) PMID:14681479
- Pkia: (TS22, RNA in situ) PMID:14681479
- Slc38a10: (TS22, RNA in situ) PMID:14681479
- Iigp1: (TS22, RNA in situ) PMID:14681479
- Prkx: (TS20, immunohistochemistry) PMID:15879576; (TS15, immunohistochemistry) PMID:15879576
- Heyl: (TS22, RNA in situ) PMID:12971992; (TS25, RNA in situ) PMID:11044625
- Sparcl1: (TS21, RNA in situ) PMID:9199668; (TS28, RNA in situ) PMID:9199668; 2 more
- Syt11: (TS22, RNA in situ) PMID:14681479
- Pde1a: (TS22, RNA in situ) PMID:14681479
- Tnnc1: (TS22, RNA in situ) PMID:18554416
- Syt1: (TS22, RNA in situ) PMID:14681479
- Pcna: (TS19, immunohistochemistry) PMID:18265020; (TS21, immunohistochemistry) PMID:18265020
- Dkk4: (TS22, RNA in situ) PMID:14681479
- Pgam2: (TS22, RNA in situ) PMID:14681479
- Map3k12 (mitogen-activated protein kinase kinase kinase 12): (TS22, RNA in situ) PMID:14681479
- Pttg1ip: (TS22, RNA in situ) PMID:14681479
- H2ax: (TS22, RNA in situ) PMID:21862448
- Emcn: (TS12, immunohistochemistry) PMID:11747076; (TS22, RNA in situ) PMID:21862448; 8 more
- Icam2: (TS17, immunohistochemistry) PMID:16099728
- Ghitm: (TS22, RNA in situ) PMID:14681479
- Gcat: (TS22, RNA in situ) PMID:14681479
- Abcd3: (TS22, RNA in situ) PMID:14681479
- Lama4: (TS22, RNA in situ) PMID:21862448
- Col4a1: (TS22, RNA in situ) PMID:14681479; (TS24, immunohistochemistry) PMID:8562707; 7 more
- Nkx3-2 (NK3 homeobox 2): (TS22, RNA in situ) PMID:14681479
- Plxnd1: (TS17, RNA in situ) PMID:17318185; (TS20, RNA in situ) PMID:19243017; 1 more
- Gtf2ird1: (TS26, knock-in reporter) PMID:17239664; (TS19, immunohistochemistry) PMID:12971990; 2 more
- Mef2a: (TS17, immunohistochemistry) PMID:8817457; (TS13, immunohistochemistry) PMID:8817457; 2 more
- Son: (TS22, RNA in situ) PMID:14681479
- Dlst: (TS22, RNA in situ) PMID:14681479
- Anxa11: (TS22, RNA in situ) PMID:14681479
- Mmaa: (TS19, RNA in situ) PMID:23022071
- Alas2: (TS22, RNA in situ) PMID:21862448; (TS22, RNA in situ) PMID:14681479
- Gas6: (TS22, RNA in situ) PMID:18554416
- Tmem100: (TS20, knock-in reporter) PMID:27626380; (TS27, knock-in reporter) PMID:25538155
- P3h4: (TS22, RNA in situ) PMID:14681479
- Pltp: (TS28, RNA in situ) PMID:24154525
- Fkbp1a: (TS22, RNA in situ) PMID:18554416
- Hbb-b1: (TS22, RNA in situ) PMID:27914912; (TS28, RNA in situ) PMID:24154525; 2 more
- Apbb1: (TS22, RNA in situ) PMID:14681479
- Prrx2 (paired related homeobox 2): (TS22, RNA in situ) PMID:14681479
- Tgfbr1: (TS22, RNA in situ) PMID:14681479; (TS28, knock-in reporter)
- Meis2: (TS22, RNA in situ) PMID:14681479
- Prmt2: (TS22, RNA in situ) PMID:14681479
- Mgat2: (TS22, RNA in situ) PMID:14681479
- Trib2: (TS22, knock-in reporter) PMID:18593568
- Igf2: (TS22, RNA in situ) PMID:21862448; (TS22, RNA in situ) PMID:14681479; 1 more
- Lmo2: (TS20, knock-in reporter) PMID:23708655; (TS22, RNA in situ) PMID:21862448; 1 more
- Tgfbi: (TS22, RNA in situ) PMID:34321999
- Efnb1: (TS22, RNA in situ) PMID:14681479
- Gmps: (TS22, RNA in situ) PMID:14681479
- Mcm7 (minichromosome maintenance complex component 7): (TS22, RNA in situ) PMID:14681479
- Actc1: (TS22, RNA in situ) PMID:14681479
- Ptgis: (TS22, RNA in situ) PMID:14681479
- Gpx1: (TS22, RNA in situ) PMID:14681479
- Islr2: (TS22, RNA in situ) PMID:14681479
- Lnx2: (TS24, immunohistochemistry) PMID:15979067
- Tmed2: (TS17, RNA in situ) PMID:20178780
- Gps1 (G protein pathway suppressor 1): (TS24, RNA in situ) PMID:15226823
- Clu: (TS22, RNA in situ) PMID:14681479
- Slit2: (TS22, RNA in situ) PMID:14681479
- Id1: (TS20, RNA in situ) PMID:7637581
- Map3k5: (TS22, RNA in situ) PMID:14681479
- Angpt2: (TS26, immunohistochemistry) PMID:18836739; (TS24, immunohistochemistry) PMID:18836739; 1 more
- Fhl2: (TS28, immunohistochemistry) PMID:22461197; (TS19, knock-in reporter) PMID:20013826; 1 more
- Setd5: (TS22, RNA in situ) PMID:14681479
- Capn7: (TS28, knock-in reporter)
- Gmppb: (TS22, RNA in situ) PMID:14681479
- Pnrc1: (TS22, RNA in situ) PMID:14681479
- Adgre5: (TS28, knock-in reporter)
- Lpl: (TS22, RNA in situ) PMID:14681479; (TS23, immunohistochemistry) PMID:21059267
- Xylt2: (TS22, RNA in situ) PMID:14681479
- Calm2: (TS22, RNA in situ) PMID:14681479
- Nudc: (TS22, RNA in situ) PMID:14681479
- Eno1: (TS22, RNA in situ) PMID:14681479
- Jun: (TS14, RNA in situ) PMID:12798298; (TS22, RNA in situ) PMID:14681479
- Ascl2: (TS22, RNA in situ) PMID:14681479
- Ctsd: (TS22, RNA in situ) PMID:21862448
- Ldb3: (TS22, RNA in situ) PMID:14681479
- Jag1: (TS25, RNA in situ) PMID:12971992; (TS28, RNA in situ) PMID:12617809; 1 more
- Foxs1: (TS19, knock-in reporter) PMID:15872002
- Psap: (TS22, RNA in situ) PMID:14681479
- Crim1 (cysteine rich transmembrane BMP regulator 1): (TS25, knock-in reporter) PMID:17106887
- Cdh3: (TS22, immunohistochemistry) PMID:3539943; (TS22, RNA in situ) PMID:14681479
- Acot7: (TS22, RNA in situ) PMID:14681479
- Gad2: (TS22, RNA in situ) PMID:17953485; (TS22, RNA in situ) PMID:14681479; 1 more
- Hmox1: (TS22, RNA in situ) PMID:34321999
- Ntf3: (TS22, RNA in situ) PMID:14681479; (TS25, knock-in reporter) PMID:20387078; 1 more
- Flt4 (FMS-like tyrosine kinase 4): (TS28, immunohistochemistry) PMID:15743836; (TS25, immunohistochemistry) PMID:17576138; 5 more
- Nhs: (TS20, immunohistochemistry) PMID:19447104
- Adgrl4: (TS22, RNA in situ) PMID:21862448; (TS22, RNA in situ) PMID:18554416
- Foxf1: (TS28, knock-in reporter) PMID:12711542
- Plau: (TS22, RNA in situ) PMID:14681479
- Ccnd2: (TS22, RNA in situ) PMID:14681479; (TS24, RNA in situ) PMID:15226823; 1 more
- Cotl1: (TS22, RNA in situ) PMID:18554416
- Hmgcs2: (TS22, RNA in situ) PMID:14681479
- Anxa3: (TS13, RNA in situ) PMID:26182056; (TS22, RNA in situ) PMID:18554416; 1 more
- Nkx2-4: (TS22, RNA in situ) PMID:14681479
- Psat1: (TS22, RNA in situ) PMID:14681479
- Ube3c: (TS22, RNA in situ) PMID:14681479
- Oat: (TS22, RNA in situ) PMID:14681479
- Notch3 (notch 3): (TS25, RNA in situ) PMID:12971992; (TS25, RNA in situ) PMID:11044625; 4 more
- Irx2: (TS22, RNA in situ) PMID:14681479
- Ptprb: (TS15, knock-in reporter) PMID:17360632
- Fzd10: (TS28, knock-in reporter)
- Ddah1: (TS20, RNA in situ) PMID:19757398
- Elf4: (TS22, RNA in situ) PMID:14681479
- Bambi: (TS22, RNA in situ) PMID:14681479
- Cdh4 (cadherin 4): (TS22, RNA in situ) PMID:14681479
- Ddx5: (TS22, RNA in situ) PMID:14681479
- Cfh: (TS22, RNA in situ) PMID:21862448; (TS22, RNA in situ) PMID:18554416
- Nrxn1: (TS23, immunohistochemistry) PMID:19926856; (TS28, immunohistochemistry) PMID:19926856
- Slc43a2: (TS23, RNA in situ) PMID:21267068
- Plk2: (TS22, RNA in situ) PMID:14681479
- Tbk1: (TS22, RNA in situ) PMID:14681479
- Ccnl2: (TS22, RNA in situ) PMID:14681479
- Serpinh1: (TS22, RNA in situ) PMID:21862448; (TS22, RNA in situ) PMID:34321999
- Sox17: (TS13, immunohistochemistry) PMID:23824574; (TS27, immunohistochemistry) PMID:39726108; 1 more
- Mmab: (TS19, RNA in situ) PMID:23022071; (TS20, RNA in situ) PMID:23022071
- Vegfa: (TS22, knock-in reporter) PMID:10433823; (TS21, immunohistochemistry) PMID:11066091; 3 more
- Cpsf7: (TS28, RNA in situ) PMID:15226823
- Myom1: (TS22, RNA in situ) PMID:14681479
- Slc40a1: (TS23, RNA in situ) PMID:21267068; (TS28, knock-in reporter)
- Chd7: (TS20, RNA in situ) PMID:16207732
- Nid1: (TS28, immunohistochemistry) PMID:8562707; (TS21, immunohistochemistry) PMID:8562707; 7 more
- Atp1a1: (TS22, RNA in situ) PMID:14681479
- Cdca7: (TS22, RNA in situ) PMID:14681479
- Txnip: (TS22, RNA in situ) PMID:14681479
- Adcy6: (TS22, RNA in situ) PMID:14681479
- Gm20186: (TS22, RNA in situ) PMID:14681479
- Lta4h: (TS22, RNA in situ) PMID:14681479
- Aldh18a1: (TS22, RNA in situ) PMID:14681479
- Ophn1: (TS28, immunohistochemistry) PMID:22119667
- Cryzl1: (TS22, RNA in situ) PMID:14681479
- Reln: (TS22, RNA in situ) PMID:9337136; (TS22, RNA in situ) PMID:14681479
- Cnot6: (TS22, RNA in situ) PMID:14681479
- Lancl1: (TS22, RNA in situ) PMID:14681479
- Guk1: (TS22, RNA in situ) PMID:14681479
- Dusp8: (TS24, RNA in situ) PMID:15226823; (TS28, RNA in situ) PMID:15226823; 2 more
- Apln: (TS15, RNA in situ) PMID:17412318; (TS19, RNA in situ) PMID:17412318
- Ugdh: (TS22, RNA in situ) PMID:14681479
- Arap3: (TS22, RNA in situ) PMID:18554416
- Col6a3: (TS22, immunohistochemistry) PMID:8806434
- Esam: (TS21, RNA in situ) PMID:11279107; (TS15, RNA in situ) PMID:11279107; 1 more
- Ephb1: (TS28, immunohistochemistry) PMID:23649798
- Myh11: (TS23, RNA in situ) PMID:17452023; (TS28, knock-in reporter) PMID:33356387; 2 more
- Tle1: (TS22, RNA in situ) PMID:14681479
- Anpep: (TS22, RNA in situ) PMID:34321999
- Efna1: (TS15, RNA in situ) PMID:8903354; (TS22, RNA in situ) PMID:14681479
- Pdgfrb: (TS23, immunohistochemistry) PMID:7649812; (TS24, immunohistochemistry) PMID:34124060; 6 more
- Crat: (TS22, RNA in situ) PMID:14681479
- Spn: (TS14, immunohistochemistry) PMID:25241746
- Glb1: (TS22, RNA in situ) PMID:14681479
- Ntan1: (TS22, RNA in situ) PMID:14681479
- Vwc2: (TS24, immunohistochemistry) PMID:18757743
- Ass1: (TS22, RNA in situ) PMID:18554416; (TS22, RNA in situ) PMID:14681479
- C1qc: (TS22, RNA in situ) PMID:21862448
- Mcm6: (TS21, immunohistochemistry) PMID:18265020; (TS19, immunohistochemistry) PMID:18265020
- Idh1: (TS22, RNA in situ) PMID:14681479
- Esrra: (TS28, knock-in reporter)
- Tcf7l1: (TS28, immunohistochemistry) PMID:25038042; (TS22, RNA in situ) PMID:14681479
- Zeb2: (TS20, RNA in situ) PMID:16957952; (TS19, RNA in situ) PMID:16957952; 3 more
- Inhba: (TS21, RNA in situ) PMID:7821227
- Ube2k: (TS22, RNA in situ) PMID:14681479
- Hey1 (hairy/enhancer-of-split related with YRPW motif 1): (TS25, RNA in situ) PMID:12971992; (TS22, RNA in situ) PMID:12971992
- Tmprss13: (TS28, knock-in reporter)
- Cbfb: (TS22, RNA in situ) PMID:14681479
- Or52e19b (olfactory receptor family 52 subfamily E member 19B): (TS20, immunohistochemistry) PMID:26116001
- Lcp1: (TS22, RNA in situ) PMID:21862448
- Slc2a1: (TS23, RNA in situ) PMID:21267068; (TS24, RNA in situ) PMID:21862448
- Col18a1: (TS22, RNA in situ) PMID:14681479; (TS22, RNA in situ) PMID:12466854
- Lmbr1l: (TS28, knock-in reporter)
- Ca2: (TS22, RNA in situ) PMID:14681479; (TS22, RNA in situ) PMID:17626619
- Nr2f2: (TS22, RNA in situ) PMID:14681479
- Chd2: (TS22, RNA in situ) PMID:14681479
- Slc22a17: (TS22, RNA in situ) PMID:14681479
- Wnt9a: (TS22, RNA in situ) PMID:14681479
- Col5a1: (TS17, RNA in situ) PMID:17024418
- Ddx3x: (TS22, RNA in situ) PMID:14681479
- Cxcr4: (TS20, RNA in situ) PMID:20003423
- Gpi1: (TS22, RNA in situ) PMID:14681479
- Adamtsl2: (TS25, RNA in situ) PMID:17509843
- Nrxn2: (TS22, RNA in situ) PMID:15226823; (TS20, RNA in situ) PMID:15226823; 4 more
- Tek: (TS24, immunohistochemistry) PMID:11507774; (TS26, immunohistochemistry) PMID:11507774; 6 more
- Fgf8: (TS15, RNA in situ) PMID:12588859
- Cpxm2 (carboxypeptidase X, M14 family member 2): (TS22, RNA in situ) PMID:18554416
- Kdelr3: (TS13, RNA in situ) PMID:22008794; (TS12, RNA in situ) PMID:22008794
- Vldlr: (TS22, RNA in situ) PMID:14681479
- Ifngr2: (TS22, RNA in situ) PMID:14681479
- Trf: (TS22, RNA in situ) PMID:18554416
- Camk2g: (TS22, RNA in situ) PMID:14681479
- Kif11: (TS22, RNA in situ) PMID:14681479
- Cs (citrate synthase): (TS22, RNA in situ) PMID:14681479
- Vegfc: (TS22, knock-in reporter) PMID:27623309; (TS20, knock-in reporter) PMID:27623309
- Thbd (thrombomodulin): (TS19, immunohistochemistry) PMID:11066091; (TS23, immunohistochemistry) PMID:11066091
- Ccn1: (TS22, RNA in situ) PMID:14681479; (TS22, RNA in situ) PMID:18554416
- Cdk4: (TS22, RNA in situ) PMID:14681479
- Ube4b (ubiquitination factor E4B): (TS22, RNA in situ) PMID:14681479
- Apod (apolipoprotein D): (TS26, RNA in situ) PMID:11744388; (TS19, RNA in situ) PMID:11744388; 6 more
- Nfix: (TS22, RNA in situ) PMID:14681479
- Shh: (TS22, RNA in situ) PMID:14681479
- Hhex: (TS13, RNA in situ) PMID:9389666; (TS12, RNA in situ) PMID:11291863
- Mtpn: (TS22, RNA in situ) PMID:14681479
- Col3a1: (TS22, RNA in situ) PMID:34321999
- Nek7: (TS22, RNA in situ) PMID:14681479
- Smpx: (TS22, RNA in situ) PMID:14681479
- Cox4i2: (TS22, RNA in situ) PMID:14681479
- Plcb4: (TS22, RNA in situ) PMID:14681479
- Arhgap5: (TS22, RNA in situ) PMID:17953485; (TS22, RNA in situ) PMID:14681479
- Gsc: (TS22, RNA in situ) PMID:14681479
- Syt7: (TS22, RNA in situ) PMID:14681479
- Melk: (TS22, RNA in situ) PMID:14681479
- Gadd45g: (TS22, RNA in situ) PMID:14681479
- Dll4: (TS17, knock-in reporter) PMID:15923152; (TS24, RNA in situ) PMID:11798067; 6 more
- Flt1: (TS15, RNA in situ) PMID:10209122; (TS15, RNA in situ) PMID:8573716; 8 more
- Adcy1: (TS22, RNA in situ) PMID:14681479
- Fyttd1: (TS23, RNA in situ) PMID:21267068
- Erap1: (TS28, knock-in reporter)
- Pkm: (TS22, RNA in situ) PMID:17626619; (TS22, RNA in situ) PMID:14681479
- Ppt1: (TS22, RNA in situ) PMID:14681479
- Piezo1: (TS14, knock-in reporter) PMID:24958852
- Col4a2: (TS20, immunohistochemistry) PMID:8562707; (TS21, immunohistochemistry) PMID:8562707; 4 more
- Kifc5b: (TS22, RNA in situ) PMID:14681479
- Kitl: (TS22, RNA in situ) PMID:14681479
- Cd248: (TS19, knock-in reporter) PMID:21402174; (TS23, immunohistochemistry) PMID:16965941; 3 more
- Kdr: (TS17, knock-in reporter) PMID:19272373; (TS17, RNA in situ) PMID:14592969; 54 more
- Galnt17: (TS22, RNA in situ) PMID:14681479
- Mageh1: (TS22, RNA in situ) PMID:14681479
- Gmfg (glia maturation factor, gamma): (TS15, RNA in situ) PMID:16873721
- Stab1: (TS15, RNA in situ) PMID:15907457; (TS24, RNA in situ) PMID:15226823
- Pdlim7 (PDZ and LIM domain 7): (TS26, immunohistochemistry) PMID:20706776
- Ppm1g: (TS28, knock-in reporter)
- Jam2: (TS22, RNA in situ) PMID:14681479
- Aldoa: (TS22, RNA in situ) PMID:14681479
- Gstm2: (TS22, RNA in situ) PMID:14681479
- Adgrb2: (TS28, knock-in reporter)
- Cd59b: (TS28, immunohistochemistry) PMID:11471050
- Itga6: (TS25, immunohistochemistry) PMID:8409377; (TS23, immunohistochemistry) PMID:8409377; 5 more
- Fn1: (TS15, immunohistochemistry) PMID:3665768; (TS14, RNA in situ) PMID:20807571; 6 more
- Apba2: (TS22, RNA in situ) PMID:14681479
- Notch1: (TS20, RNA in situ) PMID:1426644
- Sdha (succinate dehydrogenase complex, subunit A, flavoprotein (Fp)): (TS22, RNA in situ) PMID:14681479
- Fst: (TS21, RNA in situ) PMID:7821227; (TS20, RNA in situ) PMID:7821227
- Adcy8: (TS22, RNA in situ) PMID:14681479; (TS22, RNA in situ) PMID:17953485
- Ralb: (TS22, RNA in situ) PMID:21862448
- Memo1: (TS22, RNA in situ) PMID:14681479
- Pofut2: (TS22, RNA in situ) PMID:12466854; (TS22, RNA in situ) PMID:14681479
- Cav1: (TS23, immunohistochemistry) PMID:11748292; (TS26, immunohistochemistry) PMID:12435353; 1 more
- Adcy5: (TS22, RNA in situ) PMID:14681479
- Tmtc3: (TS17, knock-in reporter) PMID:21956870
- Ctnnb1: (TS20, immunohistochemistry) PMID:9638336; (TS27, immunohistochemistry) PMID:9638336; 5 more
- Tie1: (TS19, RNA in situ) PMID:7724599
- Mapk6: (TS22, RNA in situ) PMID:14681479
- Rasip1: (TS13, RNA in situ) PMID:19272373; (TS20, RNA in situ) PMID:19272373; 5 more
- Rnf11: (TS22, RNA in situ) PMID:14681479
- Ndn: (TS22, RNA in situ) PMID:14681479
- Tjp1: (TS25, immunohistochemistry) PMID:12507281; (TS21, immunohistochemistry) PMID:8201022; 7 more
- B3galt2: (TS28, knock-in reporter)
- Gys1: (TS22, RNA in situ) PMID:14681479
- Trip6: (TS24, RNA in situ) PMID:10826496
- Mmp17: (TS28, knock-in reporter); (TS22, knock-in reporter) PMID:28926609; 2 more
- Ywhah: (TS22, RNA in situ) PMID:14681479
- Tenm3: (TS22, RNA in situ) PMID:14681479
- Grp (gastrin releasing peptide): (TS22, RNA in situ) PMID:14681479
- Set: (TS28, RNA in situ) PMID:10847589
- Cdkn1c: (TS22, RNA in situ) PMID:14681479
- Flna: (TS19, immunohistochemistry) PMID:20549728
- Egfl7: (TS28, RNA in situ) PMID:15226823; (TS28, RNA in situ) PMID:24751645; 4 more
- Podxl: (TS22, immunohistochemistry) PMID:35628521
- Pcdh1: (TS21, RNA in situ) PMID:18729229; (TS16, RNA in situ) PMID:18729229; 3 more
- Acta2: (TS19, immunohistochemistry) PMID:15459110; (TS19, immunohistochemistry) PMID:21601656; 18 more
- Ap2b1: (TS22, RNA in situ) PMID:14681479
- Isl1: (TS22, RNA in situ) PMID:14681479
- Cd53: (TS22, RNA in situ) PMID:21862448
- Tgm2: (TS14, RNA in situ) PMID:22008794; (TS12, RNA in situ) PMID:22008794; 1 more
- Gpx6: (TS22, RNA in situ) PMID:14681479
- Rpp25: (TS22, RNA in situ) PMID:14681479
- Fstl1: (TS20, RNA in situ) PMID:17129766; (TS15, RNA in situ) PMID:17129766
- Bckdha: (TS22, RNA in situ) PMID:14681479
- Zfp704: (TS19, knock-in reporter) PMID:17693064
- Eno3: (TS22, RNA in situ) PMID:14681479
- Prdx2 (peroxiredoxin 2): (TS28, RNA in situ) PMID:15226823; (TS24, RNA in situ) PMID:15226823
- Atp5pf: (TS22, RNA in situ) PMID:14681479
- Ace2: (TS22, RNA in situ) PMID:18554416
- Mdh2: (TS22, RNA in situ) PMID:14681479
- Cdh5: (TS21, RNA in situ) PMID:30225906; (TS24, immunohistochemistry) PMID:8555485; 12 more
- Bach1: (TS22, RNA in situ) PMID:14681479
- Syt10: (TS22, RNA in situ) PMID:14681479
- Ppard: (TS28, knock-in reporter)
- Aire: (TS22, RNA in situ) PMID:14681479
- Mir193a: (TS28, RNA in situ) PMID:21643937
- Fzd7: (TS22, RNA in situ) PMID:14681479
- Nkd1: (TS28, RNA in situ) PMID:15226823
- Top2a (topoisomerase (DNA) II alpha): (TS22, RNA in situ) PMID:14681479; (TS22, RNA in situ) PMID:21862448
- Cdk1: (TS22, RNA in situ) PMID:14681479
- Hk1: (TS22, RNA in situ) PMID:14681479
- Ltbp3: (TS24, RNA in situ) PMID:7730318; (TS21, RNA in situ) PMID:7730318
- Cdh15: (TS28, immunohistochemistry) PMID:7605754
- Tmem204: (TS23, RNA in situ) PMID:20439428; (TS24, RNA in situ) PMID:20439428
- Slc7a5: (TS27, immunohistochemistry) PMID:21878515; (TS28, immunohistochemistry) PMID:21878515; 1 more
- Nrarp: (TS24, RNA in situ) PMID:15226823
- Adcy4 (adenylate cyclase 4): (TS28, RNA in situ) PMID:16615126; (TS28, knock-in reporter); 1 more
- Trappc10: (TS22, RNA in situ) PMID:14681479
- Rapgef1: (TS20, knock-in reporter) PMID:12466202
- Npr1: (TS17, RNA in situ) PMID:15196958; (TS20, RNA in situ) PMID:15196958
- Adamts1: (TS22, RNA in situ) PMID:14681479
- Rgs4: (TS28, knock-in reporter)
- Dcn: (TS22, RNA in situ) PMID:14681479
- Fzd8: (TS28, knock-in reporter)
- Pmch: (TS22, RNA in situ) PMID:14681479
- Spata7: (TS28, RNA in situ) PMID:15226823
- Ets2: (TS22, RNA in situ) PMID:12466854; (TS20, RNA in situ) PMID:12128217
- Sdhb: (TS22, RNA in situ) PMID:14681479
- Aass: (TS22, RNA in situ) PMID:14681479
- Nuak1: (TS20, knock-in reporter) PMID:16715502
- Erg: (TS22, RNA in situ) PMID:14681479; (TS15, immunohistochemistry) PMID:21060730
- Fli1: (TS22, RNA in situ) PMID:12466854; (TS19, knock-in reporter) PMID:10981960
- Ociad1: (TS15, RNA in situ) PMID:12889067; (TS19, immunohistochemistry) PMID:12889067; 1 more
- Aebp1: (TS19, immunohistochemistry) PMID:15749083; (TS23, immunohistochemistry) PMID:11438679; 4 more
- Tgm3: (TS22, RT-PCR) PMID:15740639; (TS23, RT-PCR) PMID:15740639; 2 more
- Pitx2: (TS22, RNA in situ) PMID:14681479
- Anxa5: (TS19, RNA in situ) PMID:11731255; (TS19, knock-in reporter) PMID:11731255; 2 more
- Grm7: (TS28, knock-in reporter)
- Ppm1f: (TS28, knock-in reporter)
- Igf2r: (TS25, RNA in situ) PMID:1319896
- Pafah1b1: (TS22, RNA in situ) PMID:14681479
- Pgam1: (TS22, RNA in situ) PMID:14681479
- Plcd3: (TS22, RNA in situ) PMID:14681479
- Nuf2: (TS22, RNA in situ) PMID:14681479
- Hsd3b6: (TS22, RNA in situ) PMID:14681479
- Rxrg: (TS22, RNA in situ) PMID:14681479
- Cbln1 (cerebellin 1 precursor protein): (TS21, RNA in situ) PMID:14595844
- Gria1: (TS22, RNA in situ) PMID:14681479; (TS22, RNA in situ) PMID:17953485
- Itm2a: (TS27, immunohistochemistry) PMID:25079563; (TS28, immunohistochemistry) PMID:25079563; 6 more
- Slc22a23: (TS13, RNA in situ) PMID:18246200
- Nwd1: (TS28, immunohistochemistry) PMID:30004576
- Celsr2: (TS28, knock-in reporter)
- Ccm2l: (TS17, knock-in reporter) PMID:22898778
- Neo1: (TS22, immunohistochemistry) PMID:16552762
- Fbxw7as1: (TS20, immunohistochemistry) PMID:16293765
- Nanog: (TS22, immunohistochemistry) PMID:21119109
- Krit1: (TS19, RNA in situ) PMID:12204286; (TS17, RNA in situ) PMID:12204286; 5 more
- Robo4: (TS15, RNA in situ) PMID:20941780; (TS28, RNA in situ) PMID:15226823
- Bmpr1a (bone morphogenetic protein receptor, type 1A): (TS20, RNA in situ) PMID:7750489; (TS22, RNA in situ) PMID:14681479
- P2rx5: (TS25, immunohistochemistry) PMID:23271560; (TS19, immunohistochemistry) PMID:23271560; 1 more
- Dgkg: (TS22, RNA in situ) PMID:14681479
- Hadha (hydroxyacyl-CoA dehydrogenase trifunctional multienzyme complex subunit alpha): (TS22, RNA in situ) PMID:14681479
- Eif4e3: (TS22, RNA in situ) PMID:18554416
- Psmc3: (TS22, RNA in situ) PMID:14681479
- Pgrmc1: (TS22, RNA in situ) PMID:14681479
- Hgd: (TS22, RNA in situ) PMID:14681479
- Pde6d: (TS22, RNA in situ) PMID:14681479
- Slc8a1: (TS22, RNA in situ) PMID:14681479
- C1qb: (TS24, RNA in situ) PMID:21862448; (TS22, RNA in situ) PMID:21862448
- Slc26a7: (TS22, RNA in situ) PMID:14681479
- Prom1: (TS20, immunohistochemistry) PMID:26954547
- Ntm: (TS22, RNA in situ) PMID:14681479
- Skil: (TS20, RNA in situ) PMID:8834472
- Lats2: (TS28, knock-in reporter)
- Calcb: (TS22, RNA in situ) PMID:14681479
- Hoxa13: (TS21, knock-in reporter) PMID:17304517; (TS21, knock-in reporter) PMID:12783783

Identifier: EMAPA:32743
Parent terms: is a vascular element
Child terms with annotated genes: renal large blood vessel (53); arterial blood vessel (1265); blood vessel endothelium (150); capillary (29); heart blood vessel (71); tail blood vessel (4); venous blood vessel (176); blood vessel layer (201); great vessel of heart (1194); head blood vessel (106); trunk blood vessel (42); blood vessel wall (1); skin blood vessel (3); thymus blood vessel (2)
